Organism: Saccharomyces cerevisiae S288C
Source: Saccharomyces Genome Database phenotype annotations

Genes whose perturbation gives this phenotype (1):
- SOD2 (superoxide dismutase SOD2): null, classical genetics, YEPD medium PMID:14702403

Phenotype: necrotic cell death: increased (acetylsalicylic acid)
Parent terms: is a necrotic cell death: increased
